Organism: Saccharomyces cerevisiae S288C
Source: Alliance of Genome Resources disease annotations
Evidence codes: IEA electronic annotation

Associated genes (1):
- ERG13 (hydroxymethylglutaryl-CoA synthase): implicated via orthology, IEA based on HMGCS2 (Hsa), Hmgcs2 (Mmu)

Disease: HMG-CoA synthase 2 deficiency
An amino acid metabolic disorder that is characterized clinically by episodes of decompensation (often associated with gastroenteritis or fasting) that present with vomiting, lethargy, hepatomegaly, non ketotic hypoglycemia and, in rare cases, coma and that has material basis in mutation in the HMGCS2 gene on chromosome 1p12.
Identifier: DOID:0081168
Synonyms: 3-Hydroxy-3-Methylglutaryl-CoA Synthase 2 Deficiency; 3-HYDROXY-3-METHYLGLUTARYL-COA SYNTHASE DEFICIENCY; HMGCS2D; HMGCS2 Deficiency; MITOCHONDRIAL 3-HYDROXY-3-METHYLGLUTARYL-COA SYNTHASE DEFICIENCY; Mitochondrial HMG-CoA Synthase Deficiency
Parent terms: is a autosomal recessive disease; is a mitochondrial metabolism disease; is a amino acid metabolic disorder; is a hypoglycemia
